Organism: Homo sapiens
Source: ChEA3 tissue library, lung
Content: genes co-expressed with the factor in samples of this tissue

Co-expressed genes (300):
ZNF560, ZNF300, TEX15, ZNF112, ANLN, WDR3, ANAPC1, IARS1, SF3B3, POLR1B, CCT3, IMPDH2, PDCD11, ADGRA3, NUP205, SMC1B, RACGAP1, GEMIN5, CSNK2A1, LARS2, TPX2, UHRF1, SIX4, PLEKHG4, ZNF286A,
EXOSC2, HDGF, DEPDC1, TEX10, PAICS, NUP188, KIF2C, PPAT, DHX33, TSR1, NOC2L, PRR11, THOC5, BUB1, PCDHA7, RFWD3, ABCF2, UBE3C, CCNA2, KIF15, COA7, XPO5, AACSP1, CAD, TTK,
POP1, UCK2, PES1, HLTF, FOXRED2, NUP155, DNMT1, NLE1, WDHD1, AREL1, TRMT5, PFKM, RP11-210N13.1, POLR1A, RFC1, NCAPG, ENTR1, GART, CDC20, VN2R19P, KNL1, ZNF676, FIGN, TCAM1P, SUPT16H,
STIL, CSH2, LMNB2, EIF3B, CKAP2L, EPRS1, LETM1, PFN2, IQGAP3, NONO, E2F7, PLK4, ELAC2, MEAK7, CENPO, NETO2, FTSJ3, FSCN1, MCM4, DHX57, RPL7L1, BRIP1, PALS1, UTP20, AC011290.5,
PTPN11, ERCC2, XPO1, TRIM37, CENPE, KIF20A, CDC25A, ATAD3A, ZNF528, DDB1, NCAPD2, NCAPD3, UBA6, WDR36, RRP36, TARS1, TOMM70, ENO1, NOL11, GNPNAT1, SLC16A1, ELOVL6, PGAM1P7, SMG5, MAN1B1,
SORD, NAA30, RP11-20I20.1, ZKSCAN5, KNSTRN, ZFP69B, CCT5, SLC9A7, LINC02693, TCOF1, DHRS2, KCNQ5, DLGAP5, CSAG1, SET, SNAPC4, MSH6, RP11-78F17.3, PSRC1, GSTCD, ZNF418, NDC1, RP11-478C6.6, ZNF572, THOP1,
GTF2H3, LLGL1, XPOT, PPFIA3, SMG8, RIN1, RAD23B, KPNA2, RAD18, NUSAP1, AC009237.8, NCAPG2, GTF3C4, NCBP1, KIF4A, SRGAP2D, MTFR1, MTHFD1, TNPO2, ZNF732, GUF1, TOP3A, VARS1, MAGEA12, BUB1B,
REXO4, CSE1L, ESPNL, MAGEA2, CDC25C, PSMD2, HTR2C, ZNF132, TWF1, CEP85, RP11-21I4.2, HMMR, ZFP91, PCDHGA11, HPDL, ZNF730, DYNC1H1, GFM2, PYGL, KARS1, GCN1, MARS1, SCRN1, VIRMA, FIGNL1,
LYPD6, ZNF772, RP11-21I4.3, NUF2, PGAM5, TRMT61A, TTI1, DUSP5P1, EMC1, POFUT1, ZNF544, SPATS2L, SLC27A4, CEP55, CT83, KIF23, CEP164, WDCP, AFAP1, VANGL1, PRC1, ZNF221, NACC1, ALKBH8, PHKA1,
MCM2, SHCBP1, OR13Z1P, SMARCAD1, CCT2, NSUN2, MAPKAP1, GARS1, RAD54L, MSH2, TCFL5, SLC30A9, NF2, CHD4, LETM1P2, DHX15, RAD54B, PLK5, LIMK1, NOP14, SSRP1, PKM, RANGAP1, AJUBA, RNF17,
EIF2AK4, XRCC5, WDR12, PHF23, INTS13, ERCC6L, IPO4, CIP2A, PWP2, KIFC1, ATAD2, BNIP3P24, TACC3, DHX30, LRRC59, PRKCA, NCAPH, IGF2BP2, XPO7, MEIOB, EXO1, SLC26A6, ZIK1, RP11-73M18.2, NT5E,
MTA2, GMPS, CDK1, IPO5, SPDL1, GANAB, PLEKHA8, AC009237.11, FIRRM, CCT4, SLC25A36P1, RP11-72M10.4, SELENOI, METAP1, TRIM28, AP1S1, NOL10, ZNF841, TONSL, U2AF2, SPAG5, NIPSNAP1, GNG12, CKAP5, TPTE

Transcription factor: ZNF229 (zinc finger protein 229)
